Organism: Caenorhabditis elegans
Source: WormBase phenotype annotations

Genes whose perturbation gives this phenotype (10):
- droe-4 (dietary restriction over expressed): (allele) WBPaper00064208
- elt-2 (Transcription factor elt-2): (allele) WBPaper00064208; (RNAi) WBPaper00031042; (RNAi) WBPaper00024976; 1 more
- elt-7 (Transcription factor elt-7): (allele) WBPaper00064208
- end-1 (GATA-type domain-containing protein): (allele) WBPaper00064208
- erm-1 (Moesin/ezrin/radixin homolog 1): (RNAi) WBPaper00024261
- F58E10.8: (allele) WBPaper00064208
- ric-7 (CRAL-TRIO domain-containing protein;DUF1336 domain-containing protein;uncharacterized protein): (allele) WBPaper00064208
- rsp-1 (putative splicing factor, arginine/serine-rich 1): (RNAi) WBPaper00005023
- rsp-6 (putative splicing factor, arginine/serine-rich 6): (RNAi) WBPaper00005023
- rsr-1 (PWI domain-containing protein): (RNAi) WBPaper00005023

Phenotype: gut obstructed
Any variation in the developmental progression of the intestine that leads to a blockage in the alimentary canal.
Identifier: WBPhenotype:0001630
Parent terms: is a intestinal development variant; is a intestinal morphology variant
